# ZKSCAN4

Organism: Homo sapiens
Source: miEAA, miRTarBase mature

microRNAs (40):
- hsa-miR-3187-3p
- hsa-miR-6875-3p
- hsa-miR-5584-3p
- hsa-miR-4701-5p
- hsa-miR-603
- hsa-miR-548s
- hsa-miR-588
- hsa-miR-4772-3p
- hsa-miR-204-5p
- hsa-miR-3170
- hsa-miR-6890-5p
- hsa-miR-4659a-3p
- hsa-miR-5006-3p
- hsa-miR-211-5p
- hsa-miR-362-3p
- hsa-miR-4755-5p
- hsa-miR-193b-5p
- hsa-miR-4435
- hsa-miR-498-5p
- hsa-miR-4732-5p
- hsa-miR-595
- hsa-miR-1306-5p
- hsa-miR-329-3p
- hsa-miR-3121-3p
- hsa-miR-4719
- hsa-miR-3941
- hsa-miR-4659b-3p
- hsa-miR-6855-5p
- hsa-miR-1287-3p
- hsa-miR-4789-5p
- hsa-miR-223-5p
- hsa-miR-6832-3p
- hsa-miR-6832-5p
- hsa-miR-3188
- hsa-miR-6890-3p
- hsa-miR-8485
- hsa-miR-4755-3p
- hsa-miR-627-3p
- hsa-miR-623
- hsa-miR-6866-5p
